Gene set: histolytica
Species: Homo sapiens
Database: Harmonizome dataset GeneRIF Biological Term Annotations
Set type: biological term
Association: gene-biological term associations from literature-supported statements describing functions of genes
Measurement: association by literature curation

Genes (17):
CAPN1, CCL2, CLDN4, HSPB1, ITGB2, LEPR, MAPK1, MUC2, NFKB1, PTGER4, PTPN11, PTPN6, STAT3, TLR2, TLR4, TLR9, TNF
